# Nudt18

Organism: Mus musculus
Source: miEAA, miRTarBase mature

microRNAs (8):
mmu-miR-6970-3p, mmu-miR-467f, mmu-miR-337-3p, mmu-miR-466f-3p, mmu-miR-669c-3p, mmu-miR-3069-3p, mmu-miR-17-5p, mmu-miR-466q
